Abdominal Migraine
Homo sapiens, DisGeNET, all sources

UMLS: C0270858
Class: Disease or Syndrome

Score 0.3 or more (9):
CALCA ESR1 HTR2A LRP1 TGFBR2 FHL5 PRDM16 TRPM8 SUGCT
